Chagas disease
Homo sapiens, Enrichr library Rare Diseases AutoRIF Gene Lists

Set type: genes associated with a disease
Resource: https://amp.pharm.mssm.edu/geneshot/

Genes (102):
CCR7, DST, CCL4, CD1D, HEBP1, SCD, MMP9, CBLIF, IL18, TERT, CCR5, TLR4, CD80, HP, NPS, HLA-A, STAT3, MYD88, RHO, ACE, BDNF, CASP1, CD28, CD40, C6,
MTOR, IL17C, PALM, CCL3, CD19, CCL5, C3, HLA-B, ALOX5, CCS, TLR9, ARC, PTGS2, ACD, ADA, NGF, DHFR, MBP, NOS2, PIP, PRKN, CA2, MAL, CXCR3, IL6,
TG, POR, NLRP3, CD86, KIT, TGFB1, CD69, APC, CRP, CIC, MIF, C5, ITCH, HMOX1, MPL, CD14, CD44, MARS1, CXCL10, BAD, CD4, MPO, IL10, CTRL, LGALS3,
CASP3, CCR2, VIP, ADRB1, INS, PCNA, GPI, MIP, FST, FOXP3, FAS, ANG, MMP2, CAD, TLR2, GAL, NOS3, F2, ICAM1, MSC, GAPDH, C2, TNF, CCL2, MARCO,
IFNG, NFE2L2
